Set: MP_ABNORMAL_CIRCULATING_PHOSPHOLIPID_LEVEL
Species: Mus musculus
Database: MSigDB 2026.2.Mm, Mammalian Phenotype Ontology
Description: any anomaly in the concentration in the blood of the fat derivatives in which one fatty acid has been replaced by a phosphate group
Exact source: MP:0006084

Members (23):
Apoe Lipc Maf1 Pex1 Dhtkd1 Osbpl8 Nr1h4 Lcat Plaat1 Ilrun Ces1g Txnip Scarb1 Abca1 Nphp3 C3ar1 Apoa1 Lipg Acot12 Atp10a Bhmt Mpzl3 Lpl
